microRNA set: uterine epithelium development (GO:0035847)
Species: Homo sapiens
Database: miEAA, GO Annotations indirect mature

microRNAs (4):
- hsa-miR-141-3p
- hsa-miR-200a-3p
- hsa-miR-302c-5p
- hsa-miR-552-5p
